# extracellular matrix organization

Organism: Danio rerio
Source: ZFIN single-gene phenotypes, by affected structure or process
Aspect: biological process

A process that is carried out at the cellular level which results in the assembly, arrangement of constituent parts, or disassembly of an extracellular matrix.

Genes whose perturbation gives this phenotype (4):
- atp1a1a.1 (ATPase Na+/K+ transporting subunit alpha 1a, tandem duplicate 1): (disrupted) atp1a1a.1<m883/m883> ZDB-PUB-120105-83; (disrupted) atp1a1a.1<la1/la1>; twu34Tg ZDB-PUB-120105-83
- pitx2 (paired-like homeodomain 2): (process quality) pitx2<ups6/ups6>; s870Tg ZDB-PUB-180629-6
- cog4 (component of oligomeric golgi complex 4): (disrupted) cog4<b1312/b1312> ZDB-PUB-181006-2
- obscnb (obscurin, cytoskeletal calmodulin and titin-interacting RhoGEF b): (process quality) WT + MO2-obscnb ZDB-PUB-120106-16

Further genes annotated to more specific terms (13):
adamts16 bmp1a col14a1a creb3l2 itga5 lamb1a lum mibp2 plod2 pxdn sdc2 sec13 sec24d

Identifier: GO:0030198
Synonyms: extracellular matrix organisation
Parent terms: is a extracellular structure organization; is a external encapsulating structure organization
Child terms with annotated genes: extracellular matrix disassembly (1); collagen fibril organization (4); extracellular matrix constituent secretion (3); basement membrane organization (6); extracellular matrix assembly (5)
